microRNA set: RP11-27I1.4
Species: Homo sapiens
Database: miEAA, NPInter mature

microRNAs (4):
- hsa-miR-1224-3p
- hsa-miR-217-5p
- hsa-miR-369-3p
- hsa-miR-494-3p
